Disease: tuberous sclerosis 2
Species: Rattus norvegicus
Database: Rat Genome Database disease ontology annotations
Description: A tuberous sclerosis that is characterized by hamartomas in multiple organ systems and has material basis in autosomal dominant inheritance of heterozygous mutation in the TSC2 gene, which encodes tuberin, on chromosome 16p13.
Identifier: DOID:0080325
Synonyms: TSC2
Parent terms: is a tuberous sclerosis
Evidence codes: ISO sequence orthology

Genes annotated directly (3):
- Tsc2 (TSC complex subunit 2): ISO from OMIM; ISO from ClinVar PMID:10205261; ISO from CTD PMID:10732801; 1 more
- Ifng (interferon gamma): ISO from CTD; ISO from OMIM
- Vhl (von Hippel-Lindau tumor suppressor): ISO from ClinVar PMID:17024664
